anterior segment dysgenesis 8
Homo sapiens, GenCC gene-disease validity submissions

Identifier: MONDO:0015017

Genes (1):
- CPAMD8 (C3 and PZP like alpha-2-macroglobulin domain containing 8): moderate (autosomal recessive, Ambry Genetics); definitive (autosomal recessive, ClinGen) PMID:15177561 PMID:27839872; strong (autosomal recessive, Labcorp Genetics (formerly Invitae)) PMID:443236 PMID:27839872; strong (autosomal recessive, G2P) PMID:27839872; 1 more
